GO term: voltage-gated sodium channel complex
Species: Canis lupus familiaris
Database: Gene Ontology annotations
Description: A sodium channel in a cell membrane whose opening is governed by the membrane potential.
Identifier: GO:0001518
Synonyms: voltage gated sodium channel complex; voltage-dependent sodium channel complex; voltage-sensitive sodium channel complex
Parent terms: is a sodium channel complex; is a plasma membrane protein complex
Aspect: cellular component
Evidence codes: IBA biological aspect of ancestor; IEA electronic annotation; ISS sequence or structural similarity

Genes annotated directly (4):
- SCN2B (sodium voltage-gated channel beta subunit 2): part of, IBA; IEA; ISS
- SCN1B (sodium voltage-gated channel beta subunit 1): part of, IEA; ISS
- CACNA1I (calcium voltage-gated channel subunit alpha1 I): part of, IBA
- CACNA1B (calcium voltage-gated channel subunit alpha1 B): part of, IBA

Genes annotated directly: part of, IEA (4):
A0A8I3MQN7 SCN8A NALF1 SCN7A

Genes annotated directly: part of, IEA; IBA (9):
SCN1A SCN4A SCN2A SCN5A SCN3B SCN10A SCN9A SCN3A SCN11A
